Delta-Thalassemia
Homo sapiens, Rat Genome Database disease ontology annotations

A hereditary disorder characterized by reduced or absent DELTA-GLOBIN thus effecting the level of HEMOGLOBIN A2, a minor component of adult hemoglobin monitored in the diagnosis of BETA-THALASSEMIA.

Identifier: DOID:9008244
Synonyms: delta-0-thalassemia; delta-Thalassemias; HBD-RELATED DISORDER
Parent terms: is a thalassemia
Child terms with annotated genes: delta beta-thalassemia (30)
Evidence codes: IAGP association of genotype and phenotype

Genes annotated directly (1):
- HBD (hemoglobin subunit delta): IAGP from ClinVar; IAGP from ClinVar PMID:12402333; IAGP from ClinVar PMID:25741868

Further genes annotated to more specific terms (29):
- BCL11A (BCL11 transcription factor A)
- HBB (hemoglobin subunit beta)
- HBG1 (hemoglobin subunit gamma 1)
- HBG2 (hemoglobin subunit gamma 2)
- LOC106099062
- LOC130005080
- LOC130005082
- LOC130005096
- LOC130005102
- LOC130005107
- LOC130005109
- LOC130005111
- LOC130005114
- LOC130005119
- LOC130005124
- LOC130005126
- LOC130005129
- LOC130005134
- LOC130005140
- LOC130005142
- LOC130005154
- LOC130005155
- LOC130005158
- LOC130005160
- LOC130005166
- LOC130005176
- LOC130005178
- LOC130005180
- LOC130005181
